PE(22:6(4Z,7Z,10Z,13Z,16Z,19Z)/22:5(7Z,10Z,13Z,16Z,19Z))
Homo sapiens, Harmonizome dataset HMDB Metabolites of Enzymes

Link: http://www.hmdb.ca/metabolites/HMDB09704
Set type: metabolite
Association: protein-metabolite associations by manual literature curation
Measurement: association by literature curation

Genes (42):
ABHD4, ATP10A, ATP10B, ATP10D, ATP11A, ATP11B, ATP11C, ATP8A1, ATP8A2, ATP8B1, ATP8B2, ATP8B3, ATP8B4, ATP9A, CEPT1, NAPEPLD, PEBP1, PEBP4, PEMT, PISD, PLA2G10, PLA2G12B, PLA2G1B, PLA2G2D, PLA2G2E,
PLA2G2F, PLA2G3, PLA2G4A, PLA2G4B, PLA2G5, PLA2G6, PLD1, PLD2, PLD3, PLD4, PLSCR1, PLSCR2, PLSCR3, PLSCR4, PLSCR5, PLTP, SELENOI
